Organism: Homo sapiens
Source: miEAA, TransmiR Transcription factors precursor

microRNAs (1):
- hsa-mir-21

microRNA set: DTX1
